GO term: intracellular mRNA localization involved in anterior/posterior axis specification
Species: Drosophila melanogaster
Database: Gene Ontology annotations
Description: Any process in which mRNA is transported to, or maintained in, a specific location within the oocyte and/or syncytial embryo that contributes to the specification of the anterior/posterior axis.
Identifier: GO:0060811
Synonyms: intracellular mRNA localisation involved in anterior/posterior axis specification
Parent terms: is a intracellular mRNA localization involved in pattern specification process; part of anterior/posterior axis specification
Child terms with annotated genes: germ plasm mRNA localization (33); bicoid mRNA localization (11); anterior mRNA localization involved in anterior/posterior axis specification (1); posterior mRNA localization involved in anterior/posterior axis specification (2)
Aspect: biological process
Evidence codes: IMP mutant phenotype

Genes annotated directly (1):
- bic (bicaudal): involved in, IMP PMID:10631177

Further genes annotated to more specific terms (43):
asun, aub, btz, capu, CG7483, Chc, chic, DCP1, DCP2, DCTN2-p50, egl, exu, fs(1)K10, Ge-1, glo, Grip128, Grip75, Hrb27C, Hsp83, jvl, Khc, lost, lsn, mago, Mer,
msps, orb, osk, par-1, Pat1, Rab6, Rbsn-5, rump, SmD3, spir, sqd, Sry-delta, stau, swa, Tm1, tsu, Vps25, Vps36
